Organism: Gallus gallus
Source: Gene Ontology annotations
Aspect: cellular component
Evidence codes: IEA electronic annotation

Genes annotated directly (1):
- TAS1R3: part of, IEA

GO term: sweet taste receptor complex
A protein complex which is capable of sweet taste receptor activity.
Identifier: GO:1903767
Parent terms: is a taste receptor complex
